GO term: transcription coregulator activity
Species: Dictyostelium discoideum
Database: Gene Ontology annotations
Description: A transcription regulator activity that modulates the transcription of specific gene sets via binding to a DNA-binding transcription factor at a specific genomic locus, either on its own or as part of a complex. Coregulators often act by altering chromatin structure and modifications. For example, one class of transcription coregulators modifies chromatin structure through covalent modification of histones. A second class remodels the conformation of chromatin in an ATP-dependent fashion. A third class modulates interactions of DNA-bound DNA-binding transcription factors with other transcription coregulators.
Identifier: GO:0003712
Synonyms: transcription cofactor activity; transcription coreceptor activity; transcriptional co-regulator
Parent terms: is a transcription regulator activity
Child terms with annotated genes: transcription coactivator activity (41); transcription corepressor activity (16)
Aspect: molecular function
Evidence codes: IBA biological aspect of ancestor; IC inferred by curator; IEA electronic annotation; ISS sequence or structural similarity

Genes annotated directly (4):
- med28 (hypothetical protein): enables, IC PMID:18515835
- med26 (hypothetical protein): enables, ISS
- tra1 (PIKK family protein kinase): enables, ISS PMID:16243037
- ddx1 (DEAD/DEAH box helicase): enables, ISS

Genes annotated directly: enables, IEA (11):
med12, med20, med9, med7, med11, med31, med10, amiB, med22, med1, med6

Genes annotated directly: enables, IBA (29):
- med24 (hypothetical protein)
- DDB_G0277749 (hypothetical protein)
- DDB_G0275823 (hypothetical protein)
- DDB_G0274165 (hypothetical protein)
- DDB_G0291322 (hypothetical protein)
- DDB_G0279459 (hypothetical protein)
- DDB_G0293120 (CHR group protein)
- DDB_G0287875 (ras association domain-containing protein)
- DDB_G0277043 (hypothetical protein)
- DDB_G0281981 (hypothetical protein)
- DDB_G0288087 (hypothetical protein)
- DDB_G0280397 (hypothetical protein)
- DDB_G0291159 (hypothetical protein)
- DDB_G0280343 (hypothetical protein)
- DDB_G0287545 (hypothetical protein)
- DDB_G0291700 (hypothetical protein)
- DDB_G0288069 (hypothetical protein)
- DDB_G0272532 (hypothetical protein)
- gtf2a1 (transcription factor IIA, large chain)
- leo1 (RNA polymerase II complex component)
- DDB_G0277611 (hypothetical protein)
- DDB_G0289413 (hypothetical protein)
- med21 (hypothetical protein)
- mybO (hypothetical protein)
- DDB_G0282851 (hypothetical protein)
- DG1124 (calcium-binding EF-hand domain-containing protein)
- DDB_G0282849 (hypothetical protein)
- DDB_G0279373 (CHE group protein)
- DDB_G0282427 (HMG1/2 box-containing protein)

Genes annotated directly: enables, IEA; IBA (4):
med14, med17, med18, med4

Further genes annotated to more specific terms (53):
DDB_G0292000, DDB_G0281045, gtf2b, DDB_G0269810, DDB_G0282187, DDB_G0288991, DDB_G0268102, sir2D, DDB_G0280261, med27, mybS, DDB_G0285057, DDB_G0277687, DDB_G0285031, DDB_G0278015, DDB_G0270054, DDB_G0276125, dyrk1, DDB_G0272534, DDB_G0275335, DDB_G0283797, DDB_G0267732, taf6, DDB_G0289893, DDB_G0274013,
cinD-1, DDB_G0279321, DDB_G0285389, DDB_G0282425, DDB_G0276677, DDB_G0289861, DDB_G0279979, cinD-2, DDB_G0289573, taf9, DDB_G0277341, med16, DDB_G0291432, tcf25, DDB_G0284007, mybF, DDB_G0280079, DDB_G0278209, DDB_G0272620, DDB_G0283357, DDB_G0290989, DDB_G0287951, DDB_G0293544, rmp, hira,
DDB_G0288747, DDB_G0268502, DDB_G0281251
